GO term: negative regulation of telomere maintenance via telomere lengthening
Species: Rattus norvegicus
Database: Gene Ontology annotations
Description: Any process that stops, prevents or reduces the frequency, rate or extent of telomere maintenance via telomere lengthening.
Identifier: GO:1904357
Synonyms: down regulation of telomere maintenance via telomere lengthening; down-regulation of telomere maintenance via telomere lengthening; downregulation of telomere maintenance via telomere lengthening
Parent terms: is a negative regulation of telomere maintenance; is a regulation of telomere maintenance via telomere lengthening
Regulates: negatively regulates telomere maintenance via telomere lengthening
Child terms with annotated genes: negative regulation of telomere maintenance via telomerase (20)
Aspect: biological process
Evidence codes: IEA electronic annotation; ISO sequence orthology

Genes annotated directly (3):
- Terf2 (telomeric repeat binding factor 2): involved in, IEA; ISO
- Slx4 (SLX4 structure-specific endonuclease subunit): involved in, IEA; ISO
- Tnks2 (tankyrase 2): involved in, IEA; ISO

Genes annotated directly: involved in, ISO (5):
Slx1b, Mcrs1, Parp1, Tnks, Ercc4

Further genes annotated to more specific terms (19):
- Hnrnpu (heterogeneous nuclear ribonucleoprotein U)
- Hnrnpc (heterogeneous nuclear ribonucleoprotein C)
- Ten1 (TEN1 subunit of CST complex)
- Pml (PML nuclear body scaffold)
- Hnrnpa1 (heterogeneous nuclear ribonucleoprotein A1)
- Acd (ACD, shelterin complex subunit and telomerase recruitment factor)
- Nat10 (N-acetyltransferase 10)
- Pif1 (PIF1 5'-to-3' DNA helicase)
- Tp53 (tumor protein p53)
- Gnl3l (G protein nucleolar 3 like)
- Pot1 (protection of telomeres 1)
- Stn1 (STN1 subunit of CST complex)
- Tinf2 (TERF1 interacting nuclear factor 2)
- Pinx1 (PIN2/TERF1 interacting, telomerase inhibitor 1)
- Terf1 (telomeric repeat binding factor 1)
- Exosc10 (exosome component 10)
- Dcp2 (decapping mRNA 2)
- Tent4b (terminal nucleotidyltransferase 4B)
- Ctc1 (CST telomere replication complex component 1)
